regulation of glomerular filtration (GO:0003093)
Rattus norvegicus, miEAA, GO Annotations indirect mature

microRNAs (3):
rno-miR-150-5p rno-miR-290 rno-miR-342-3p
